type II interferon receptor activity (GO:0004906)
Homo sapiens, miEAA, GO Annotations indirect mature

microRNAs (39):
- hsa-miR-103a-3p
- hsa-miR-1283
- hsa-miR-1296-5p
- hsa-miR-155-5p
- hsa-miR-15b-5p
- hsa-miR-181b-5p
- hsa-miR-187-5p
- hsa-miR-1910-3p
- hsa-miR-196a-5p
- hsa-miR-26b-5p
- hsa-miR-346
- hsa-miR-3609
- hsa-miR-3616-5p
- hsa-miR-370-3p
- hsa-miR-3714
- hsa-miR-3919
- hsa-miR-4275
- hsa-miR-4288
- hsa-miR-4639-5p
- hsa-miR-4666a-5p
- hsa-miR-4786-5p
- hsa-miR-4795-5p
- hsa-miR-548ah-5p
- hsa-miR-548az-5p
- hsa-miR-548t-5p
- hsa-miR-573
- hsa-miR-593-3p
- hsa-miR-626
- hsa-miR-632
- hsa-miR-6511a-5p
- hsa-miR-654-3p
- hsa-miR-6818-3p
- hsa-miR-6876-3p
- hsa-miR-6885-3p
- hsa-miR-6893-3p
- hsa-miR-6895-3p
- hsa-miR-7151-5p
- hsa-miR-769-5p
- hsa-miR-98-5p
